Esophageal varix
Homo sapiens, Enrichr library Jensen DISEASES

Set type: genes associated with a disease
Resource: http://diseases.jensenlab.org/

Genes (9):
AFP, ALB, ATP4A, DNAI4, EVL, F2, PKHD1, RAB3D, SST
